microRNA set: negative regulation of calcium-mediated signaling (GO:0050849)
Species: Homo sapiens
Database: miEAA, GO Annotations indirect mature

microRNAs (146):
- hsa-miR-10a-5p
- hsa-miR-10b-5p
- hsa-miR-1247-3p
- hsa-miR-1250-3p
- hsa-miR-1270
- hsa-miR-128-3p
- hsa-miR-1285-3p
- hsa-miR-1292-3p
- hsa-miR-1324
- hsa-miR-140-3p
- hsa-miR-153-5p
- hsa-miR-15a-5p
- hsa-miR-15b-5p
- hsa-miR-16-5p
- hsa-miR-1827
- hsa-miR-183-3p
- hsa-miR-183-5p
- hsa-miR-18b-3p
- hsa-miR-195-5p
- hsa-miR-196a-3p
- hsa-miR-19a-3p
- hsa-miR-19b-3p
- hsa-miR-204-5p
- hsa-miR-20b-3p
- hsa-miR-211-5p
- hsa-miR-2114-5p
- hsa-miR-2467-5p
- hsa-miR-25-3p
- hsa-miR-27b-5p
- hsa-miR-3163
- hsa-miR-3166
- hsa-miR-3180-5p
- hsa-miR-3187-5p
- hsa-miR-3188
- hsa-miR-32-5p
- hsa-miR-335-5p
- hsa-miR-339-5p
- hsa-miR-340-5p
- hsa-miR-34b-3p
- hsa-miR-34c-5p
- hsa-miR-3613-3p
- hsa-miR-3622b-5p
- hsa-miR-363-3p
- hsa-miR-3664-3p
- hsa-miR-367-3p
- hsa-miR-371a-5p
- hsa-miR-371b-5p
- hsa-miR-372-5p
- hsa-miR-373-5p
- hsa-miR-377-5p
- hsa-miR-3914
- hsa-miR-3923
- hsa-miR-3975
- hsa-miR-424-5p
- hsa-miR-4252
- hsa-miR-4302
- hsa-miR-4310
- hsa-miR-4316
- hsa-miR-4328
- hsa-miR-4421
- hsa-miR-4426
- hsa-miR-4433a-3p
- hsa-miR-4452
- hsa-miR-448
- hsa-miR-449a
- hsa-miR-4509
- hsa-miR-455-3p
- hsa-miR-4647
- hsa-miR-4649-3p
- hsa-miR-4659a-3p
- hsa-miR-4659b-3p
- hsa-miR-4662b
- hsa-miR-4668-5p
- hsa-miR-4683
- hsa-miR-4695-5p
- hsa-miR-4722-5p
- hsa-miR-4733-5p
- hsa-miR-4768-3p
- hsa-miR-4793-3p
- hsa-miR-4797-5p
- hsa-miR-4803
- hsa-miR-485-5p
- hsa-miR-494-3p
- hsa-miR-5008-5p
- hsa-miR-508-5p
- hsa-miR-510-3p
- hsa-miR-510-5p
- hsa-miR-5189-5p
- hsa-miR-5197-5p
- hsa-miR-520a-5p
- hsa-miR-525-5p
- hsa-miR-548aa
- hsa-miR-548ap-3p
- hsa-miR-548as-3p
- hsa-miR-548at-3p
- hsa-miR-548ay-3p
- hsa-miR-548t-3p
- hsa-miR-556-5p
- hsa-miR-5586-3p
- hsa-miR-5588-3p
- hsa-miR-561-5p
- hsa-miR-5690
- hsa-miR-5696
- hsa-miR-5699-3p
- hsa-miR-579-3p
- hsa-miR-593-5p
- hsa-miR-6086
- hsa-miR-6089
- hsa-miR-612
- hsa-miR-616-5p
- hsa-miR-620
- hsa-miR-6499-3p
- hsa-miR-6512-3p
- hsa-miR-6516-5p
- hsa-miR-658
- hsa-miR-661
- hsa-miR-664b-3p
- hsa-miR-665
- hsa-miR-6715a-3p
- hsa-miR-6720-3p
- hsa-miR-6720-5p
- hsa-miR-6746-5p
- hsa-miR-6771-5p
- hsa-miR-6776-3p
- hsa-miR-6801-5p
- hsa-miR-6807-5p
- hsa-miR-6808-5p
- hsa-miR-6828-5p
- hsa-miR-6830-5p
- hsa-miR-6849-3p
- hsa-miR-6851-3p
- hsa-miR-6860
- hsa-miR-6875-3p
- hsa-miR-6884-5p
- hsa-miR-6893-5p
- hsa-miR-7157-5p
- hsa-miR-759
- hsa-miR-766-3p
- hsa-miR-7703
- hsa-miR-7977
- hsa-miR-873-5p
- hsa-miR-92a-3p
- hsa-miR-92b-3p
- hsa-miR-939-3p
- hsa-miR-940
- hsa-miR-944
